Organism: Saccharomyces cerevisiae S288C
Source: Gene Ontology annotations
Aspect: biological process
Evidence codes: IBA biological aspect of ancestor

Genes annotated directly (2):
- TUB1 (alpha-tubulin TUB1): involved in, IBA
- TUB3 (alpha-tubulin TUB3): involved in, IBA

GO term: nuclear migration by microtubule mediated pushing forces
The directed movement of the nucleus by pushing forces exerted by polymerization of backward-extending microtubules.
Identifier: GO:0098863
Parent terms: is a nuclear migration; is a microtubule polymerization based movement; is a microtubule-based transport
